# TFIIIC-class transcription factor complex binding

Organism: Macaca mulatta
Source: Gene Ontology annotations
Aspect: molecular function
Evidence codes: IEA electronic annotation

Binding to a general RNA polymerase III transcription factor belonging to the TFIIC complex, one of the factors involved in formation of the preinitiation complex (PIC) by RNA polymerase III.

Genes annotated directly (1):
- MTOR (mechanistic target of rapamycin kinase): enables, IEA

Identifier: GO:0001156
Synonyms: TFIIIC-class transcription factor binding
Parent terms: is a RNA polymerase III general transcription initiation factor binding
